Organism: Homo sapiens
Source: ChEA3 tissue library, lymphatic
Content: genes co-expressed with the factor in samples of this tissue

Co-expressed genes (300):
KLHL33, RP11-15G8.1, ZNF556, CTB-134H23.3, RP4-701O16.5, CFAP74, ADGRD2, AC083899.1, GTF2IRD2, ZBTB8B, GOSR1, AGO3, ZNF483, ZNF791, IHO1, ZNF844, SLC29A4, TMEM236, PGBD4, AP4S1, RNFT2, ZNF347, SLC35E3, HERC2P8, ZNF8,
SLC52A1, PDE11A, HERC2P5, RP5-961K14.2, CLCN3P1, GYG2P1, ZNF429, RP11-820K3.3, ABHD1, LRRC57, TMEM17, CHRNA7, ZNF382, TRIM72, BLOC1S3, NEDD4, THAP6, AFG1L, ZNF557, PTGES3L, VENTXP4, CYP1A2, FTO, ZNF793, ZNF850,
ZNF713, OLA1P2, EYS, FUT1, AP006285.1, AP006285.2, TMEM266, TSPAN10, KPNA5, RPL21P122, TLCD3B, ZNF99, FBXL18, ZNF169, TNRC6B, NEK5, SH2D3A, AC004386.4, FCAR, RP11-153M7.3, RP11-390M11.1, ERV3-1, ZNF843, CYP3A43, CREG2,
DZANK1, TRMT9B, MTCO1P25, CATSPERG, SEC14L6, RP11-169L17.3, C8orf34, TRIML2, SLC36A3, OPRD1, XPNPEP3, DAND5, FNBP1P1, SAG, AC110926.4, ZNF321P, TCF23, ZNF70, KLB, RP11-229P13.2, KBTBD12, ODAPH, RP11-331G2.6, PPP1R42, CRX,
HSP90AA4P, AP3B2, METTL21A, GSG1, WNT2B, ARSG, SLC9A4, STMND1, ATP9B, ZC3H8, ZNF724, RP11-77K12.1, NANOG, BCL2L14, PCDHA4, CNDP1, ZRANB3, SLC26A8, ASB3, GRAMD4P3, LRRN2, SNX22, RP11-210K20.6, LGI1, LRRC74B,
PCDHB1, ZNF264, RP11-111M22.2, GEMIN6, ATP1A4, ZNF445, RP11-266L9.1, P2RX5-TAX1BP3, KIAA1958, C2CD3, DNAAF6, TVP23A, ISLR2, ZNF554, CA14, XKR9, TMEM154, CEP104, RP11-1348G14.1, ALKBH4, AP003068.18, SYCP3, ZNF527, GLIPR1L2, ZNF570,
KCTD19, L2HGDH, C2orf81, SLC35E2A, PPARGC1B, AC009967.3, DISP2, ARID1B, MAK, ZIM3, UNGP1, RP1L1, TMEM105, BEST1, GABPB2, ZNF583, C4orf36, RSBN1L, AL049794.1, PCDHGB8P, TMEM212, RP5-994D16.11, AC105339.1, MPLKIP, CYSLTR1,
MAP2K4, C6orf163, ELOCP33, TSGA10, CABP4, KCNJ14, MORC4, CTD-2245F17.3, RP11-34P1.1, OTUD3, AC073065.3, ZNF568, ZNF766, HLA-V, PEAK3, TCTN1, WDPCP, LRRFIP1P1, NCMAP, PCBD2, BCL2L15, ZNF708, NLRP12, RPS10P3, MDS2,
SWSAP1, EXOSC6, GAPDHP68, CHRNB4, ASPA, CYP20A1, MTO1, RILPL1, KRT42P, RP11-231C18.3, HOATZ, SYCP1, PXMP4, CLEC4F, METTL22, CCDC38, CTD-2207O23.3, CIMAP1A, ZNF26, PTCD2, AC111200.2, FAM227A, CYP2W1, ZNF587, RP11-307A17.2,
TERB2, CTD-3092A11.1, ZNF506, DELEC1, TMEM78, RFTN2, TMEM45A, SLC24A4, ZNF630, LRTOMT, DRC9, ZFP14, AGBL1, ANKLE2, ZNF326, TPH1, MAGEB10, TSLIG3C, PCDH11X, RP11-2I17.1, NPAP1, CCDC142, CTD-2521M24.4, MMACHC, SLC12A6,
GRK4, HOOK3, NIM1K, AL023875.1, RP11-12J10.3, COX6B2, SLC38A6, PDCD6IPP2, RMND5B, COX18, TMEM239, CFAP54, FRMPD1, KCNK6, IL5RA, LRAT, NANOGNB, RP1-232L22__B.1, LIN28A, AC136289.1, RP11-503N18.5, ZNF440, ZC3H11D, ZFP42, RP11-188C12.2,
ADAMTSL3, BCAS4, LPAR4, NOS1, MIPOL1, CTD-2583A14.11, SLX4IP, GCM1, ASZ1, CDC20B, HCG4P7, LYRM7, SHOC2, TEX101, HCN1, ICA1L, YWHAQP5, CFAP97D1, ZNF607, PEX26, HINFP, SLC28A2, RPS11P6, LRRC4, ZNF675

Transcription factor: ZNF665 (zinc finger protein 665)
